infantile cerebral and cerebellar atrophy with postnatal progressive microcephaly
Danio rerio, Alliance of Genome Resources disease annotations

A brain disease characterized by cerebral and cerebellar atrophy, postnatal progressive microcephaly and intellectual disability that has material basis in homozygous or compound heterozygous mutation in MED17 on 11q21.

Identifier: DOID:0111262
Synonyms: MED17-RELATED CONDITION; postnatal progressive microcephaly, seizures, and brain atrophy; postnatal progressive microcephaly with seizures and brain atrophy
Parent terms: is a autosomal recessive disease; is a microcephaly; is a visual epilepsy; is a Atrophy; is a brain disease
Evidence codes: IEA electronic annotation

Associated genes (1):
- med17 (mediator complex subunit 17): implicated via orthology, IEA based on MED17 (Hsa)
